Organism: Homo sapiens
Source: MSigDB 2026.2.Hs, Human Phenotype Ontology

Members (46):
- NODAL (nodal growth differentiation factor)
- SNRPN (small nuclear ribonucleoprotein polypeptide N)
- PTCH1 (patched 1)
- KIF15 (kinesin family member 15)
- ZIC2 (Zic family zinc finger 2)
- TGIF1 (TGFB induced factor homeobox 1)
- PSEN2 (presenilin 2)
- PER2 (period circadian regulator 2)
- DISP1 (dispatched RND transporter family member 1)
- UBE3A (ubiquitin protein ligase E3A)
- STIL (STIL centriolar assembly protein)
- FBXL3 (F-box and leucine rich repeat protein 3)
- CSNK1D (casein kinase 1 delta)
- OCA2 (OCA2 melanosomal transmembrane protein)
- GNS (glucosamine (N-acetyl)-6-sulfatase)
- APOE (apolipoprotein E)
- CDKL5 (cyclin dependent kinase like 5)
- PLCH1 (phospholipase C eta 1)
- SMC1A (structural maintenance of chromosomes 1A)
- STAG2 (STAG2 cohesin complex component)
- TIMELESS (timeless circadian regulator)
- FGFR1 (fibroblast growth factor receptor 1)
- SHH (sonic hedgehog signaling molecule)
- TELO2 (telomere maintenance 2)
- CAMK2A (calcium/calmodulin dependent protein kinase II alpha)
- WBP4 (WW domain binding protein 4)
- ATP10A (ATPase phospholipid transporting 10A (putative))
- FOXH1 (forkhead box H1)
- CDON (cell adhesion associated, oncogene regulated)
- NPSR1 (neuropeptide S receptor 1)
- CRIPTO (cripto, EGF-CFC family member)
- DLL1 (delta like canonical Notch ligand 1)
- TAF1 (TATA-box binding protein associated factor 1)
- GABBR2 (gamma-aminobutyric acid type B receptor subunit 2)
- GLI2 (GLI family zinc finger 2)
- RAI1 (retinoic acid induced 1)
- GRIA3 (glutamate ionotropic receptor AMPA type subunit 3)
- SIX3 (SIX homeobox 3)
- DHCR7 (7-dehydrocholesterol reductase)
- BHLHE41 (basic helix-loop-helix family member e41)
- PRNP (prion protein (Kanno blood group))
- CHD8 (chromodomain helicase DNA binding protein 8)
- PER3 (period circadian regulator 3)
- GAS1 (growth arrest specific 1)
- ADRB1 (adrenoceptor beta 1)
- FGF8 (fibroblast growth factor 8)

Gene set: HP_SLEEP_WAKE_CYCLE_DISTURBANCE
Sleep-wake cycle disturbance. Any abnormality of an individual's circadian rhythm that affects the timing of sleeping and being awake is referred to as a sleep-wake disorder. [PMID:30725708, PMID:36115370, PMID:36872502]
Exact source: HP:0006979
